Organism: Mus musculus (genes given as human orthologs)
Source: Harmonizome
observed phenotypes of transgenic mice collected from mouse phenotyping studies

COL4A1, COL4A2, FOXE3, PAX6 (anterior polar cataracts; a lens opacity, usually disk-shaped, that is limited to an area in the anterior pole of the lens capsular region (Mammalian Phenotype Ontology, MP_0010259))
KCNN4 (increased parotid gland size; increased size of either of the largest of the major salivary glands situated below and in front of each ear (Mammalian Phenotype Ontology, MP_0009531))
DLX5, FGF10, FGF3, GBX2, HOXA1 (absent superior semicircular canal; absence of the upper, superior segment of the long bony tube of the labyrinth that is involved in the sense of balance (Mammalian Phenotype Ontology, MP_0003165))
BACH2, BATF, CD40, LTB, TNF (absent germinal center b cells; absence of rapidly cycling mature B cells which have downregulated IgD expression and exhibit high levels of binding by peanut agglutinin (PNA), and are involved in T-dependent immune responses; germinal center B cells are found typically in the germinal centers of lymph nodes and spleen (Mammalian Phenotype Ontology, MP_0008179))
RARG (squamous metaplasia of prostate gland; a benign non-cancerous transformation of the prostatic glandular epithelium into stratified squamous epithelium (Mammalian Phenotype Ontology, MP_0013322))
CADM1, HIPK3, MAPK14, MIR184, PPM1D, RIPPLY3 (abnormal pancreatic beta cell proliferation; anomaly in the ability of the cells that secrete insulin and are located towards the center of the islets of Langerhans in the pancreas to undergo expansion by cell division (Mammalian Phenotype Ontology, MP_0011818))
PDGFB (retinal fibrosis; invasion of fibrous connective tissue into the retina, often resulting from inflammation or injury (Mammalian Phenotype Ontology, MP_0006186))
PAX5, RAD50, RAG1, SYK (abnormal late pro-b cell; any structural anomaly of the cells in the B lymphocyte lineage that undergo V-DJ rearrangement of the immunoglobulin heavy chain (Mammalian Phenotype Ontology, MP_0005020))
BATF, BCL6, ITFG2, TNFSF15 (decreased t follicular helper cell number; reduced number of the CD4-positive, CXCR5-positive, CCR7-negative alpha-beta T cells located in follicles of secondary lymph nodes that expresses high levels of BCL-6, ICOS and PD1 and stimulate follicular B cells to undergo class-switching and antibody production (Mammalian Phenotype Ontology, MP_0010187))
ADAM19 (ventricular aneurysm; A localized outpouching of ventricular cavity that is generally associated with dyskinesia and paradoxical expansion during systole. (Human Phenotype Ontology, HP_0006698))
AGTPBP1, AKAP4, PLA2G3, NECTIN2, SPAG9 (reduced activated sperm motility; loss or reduction of the activated type of sperm mobility, resulting in immotile sperm that are generally unable to reach the uterotubal junction; decreases in activated sperm motility may result in reduced male fertility (Mammalian Phenotype Ontology, MP_0009280))
HIPK3, MAPK14, PPM1D (decreased pancreatic beta cell proliferation; reduction in the ability of the cells that secrete insulin and are located towards the center of the islets of Langerhans in the pancreas to undergo expansion by cell division (Mammalian Phenotype Ontology, MP_0011820))
CCR6, PTPRC, RORC (abnormal cd4-positive, alpha-beta intraepithelial t cell morphology; any structural anomaly of a CD4-positive, alpha-beta T cell of the columnar epithelia such as in the gastrointestinal tract; intraepithelial T cells often have distinct developmental pathways and activation requirements (Mammalian Phenotype Ontology, MP_0008400))
CD274, RC3H1 (abnormal t follicular helper cell physiology; any functional anomaly of a CD4-positive, CXCR5-positive, CCR7-negative alpha-beta T cell located in follicles of secondary lymph nodes that expresses high levels of BCL-6, ICOS and PD1 and stimulate follicular B cells to undergo class-switching and antibody production (Mammalian Phenotype Ontology, MP_0010189))
AGTR2, DAB1, MAN2B1, MECP2, RELN, SOX11 (abnormal hippocampus ca2 region morphology; any structural anomaly of the smallest cytoarchitectural subregion of the Ammon's horn region of the hippocampal formation, located between CA3 and CA1, comprised of pyramidal neurons receiving both Schaffer collateral and mossy fiber input (Mammalian Phenotype Ontology, MP_0008265))
ILK, ITGA3 (decreased kidney collecting duct number; smaller than expected number of the kidney ducts that collect urine from the distal convoluted tubules, merge and become larger as they descend from the renal cortex into the medulla, and respond to vasopressin and aldosterone to regulate water, electrolyte and acid-base balance (Mammalian Phenotype Ontology, MP_0011846))
LEFTY1 (abnormal renal vein morphology; any structural anomaly of the pair of major vessels which arise from the renal hilus and return blood from the kidneys, suprarenal gland and the ureter to the inferior vena cava (Mammalian Phenotype Ontology, MP_0011323))
FOXC1 (absent epiglottis; missing the most superior of the laryngeal cartilages, which is normally found at the root of the tongue and folds back over the entrance to the larynx during swallowing, preventing inhalation of food or drink (Mammalian Phenotype Ontology, MP_0013261))
BRCA1, TP63 (abnormal uterine cervix epithelium morphology; any structural anomaly of the epithelial layer of the cervix (Mammalian Phenotype Ontology, MP_0001137))
LUM, TGFA (abnormal corneal stroma development; anomalous differentiation of the lamellated connective tissue layer of the cornea (Mammalian Phenotype Ontology, MP_0003095))
SLC45A2 (decreased skin pigmentation; visually detectable dilution of pigment present in the skin (Mammalian Phenotype Ontology, MP_0011627))
AQP7, INSM1, NKX2-2, SOX9 (decreased pp cell number; reduced number of the polygonal pancreatic polypeptide producing cells in the islets of Langerhans in the pancreas (Mammalian Phenotype Ontology, MP_0009186))
ESPN, GRXCR1 (thin cochlear hair cell stereocilia; reduced thickness of the nonmotile, actin-filled specialized microvilli (stereocilia) which are normally arrayed on cochlear inner and outer hair cells (Mammalian Phenotype Ontology, MP_0004525))
CRIM1, NPHS2, PLVAP, TCF21, VEGFA (abnormal peritubular capillary morphology; any structural anomaly of the tiny blood vessels that receive blood from the efferent arterioles of the glomerulus, and interact with superficial cortical nephrons allowing reabsorption and secretion between blood and the inner lumen of the nephron; peritubular capillaries are situated around the tubule and are at low pressure (Mammalian Phenotype Ontology, MP_0011321))
ATP2A2, BAZ1B, CHD7, FOXC1, FOXC2 (aorta coarctation)
ICOS (abnormal b cell selection; anomaly in the process dependent upon B cell antigen receptor signaling in response to self or foreign antigen through which B cells are selected for survival (Mammalian Phenotype Ontology, MP_0004942))
LMNA (decreased sebaceous gland number; fewer than normal numbers of the holocrine glands that secrete sebum into the hair follicles, or in hairless areas into ducts (Mammalian Phenotype Ontology, MP_0013192))
EPOR, IL10, MYC, SLC4A1 (absent erythroid progenitor cell; lack of progenitors of the erythrocyte lineage (Mammalian Phenotype Ontology, MP_0000216))
FGF3, HOXA1 (absent endolymphatic sac; absence of the dilated blind extremity of the endolymphatic duct, which lies external to the dura on the posterior aspect of the petrous part of the temporal bone (Mammalian Phenotype Ontology, MP_0006013))
SLC31A1 (decreased reichert's membrane thickness; reduced width of the extraembryonic basement membrane that forms on the inner surface of the trophectoderm during placenta morphogenesis and is secreted by the distal parietal endoderm (Mammalian Phenotype Ontology, MP_0012096))

Collection: MPO Gene-Phenotype Associations
